# Pre-Renal Acute Kidney Injury

Organism: Homo sapiens
Source: Harmonizome dataset DisGeNET Gene-Disease Associations
Set type: disease
Association: gene-disease associations curated from genetic association studies
Measurement: genetic association by data aggregation from genome-wide association and other genetic association studies

Genes (64):
- ACHE (acetylcholinesterase (Yt blood group))
- ADAMTS13 (ADAM metallopeptidase with thrombospondin type 1 motif 13)
- AGTR1 (angiotensin II receptor type 1)
- ALOX5 (arachidonate 5-lipoxygenase)
- ATM (ATM serine/threonine kinase)
- B2M (beta-2-microglobulin)
- BCL2 (BCL2 apoptosis regulator)
- BMP7 (bone morphogenetic protein 7)
- C3 (complement C3)
- CAD (carbamoyl-phosphate synthetase 2, aspartate transcarbamylase, and dihydroorotase)
- CASP1 (caspase 1)
- CASP3 (caspase 3)
- CAT (catalase)
- CCHCR1 (coiled-coil alpha-helical rod protein 1)
- CD40 (CD40 molecule)
- CDKN2A (cyclin dependent kinase inhibitor 2A)
- CFH (complement factor H)
- CPT2 (carnitine palmitoyltransferase 2)
- CST3 (cystatin C)
- CXCL8 (C-X-C motif chemokine ligand 8)
- CYBA (cytochrome b-245 alpha chain)
- DECR1 (2,4-dienoyl-CoA reductase 1)
- EDN1 (endothelin 1)
- FGF23 (fibroblast growth factor 23)
- G6PD (glucose-6-phosphate dehydrogenase)
- GPX4 (glutathione peroxidase 4)
- HGF (hepatocyte growth factor)
- HIF1A (hypoxia inducible factor 1 subunit alpha)
- HMOX1 (heme oxygenase 1)
- HPRT1 (hypoxanthine phosphoribosyltransferase 1)
- HYOU1 (hypoxia up-regulated 1)
- IFNG (interferon gamma)
- IGF1 (insulin like growth factor 1)
- IGF1R (insulin like growth factor 1 receptor)
- IL10 (interleukin 10)
- IL17A (interleukin 17A)
- IL17B (interleukin 17B)
- IL1B (interleukin 1 beta)
- IL20 (interleukin 20)
- IL6 (interleukin 6)
- KCNJ11 (potassium inwardly rectifying channel subfamily J member 11)
- LCN2 (lipocalin 2)
- LOC105371045
- MB (myoglobin)
- MBL2 (mannose binding lectin 2)
- MIOX (myo-inositol oxygenase)
- MMP2 (matrix metallopeptidase 2)
- NR1I2 (nuclear receptor subfamily 1 group I member 2)
- PNPLA2 (patatin like domain 2, triacylglycerol lipase)
- POR (cytochrome p450 oxidoreductase)
- PPARA (peroxisome proliferator activated receptor alpha)
- PPARG (peroxisome proliferator activated receptor gamma)
- SELENBP1 (selenium binding protein 1)
- SHBG (sex hormone binding globulin)
- SLC22A12 (solute carrier family 22 member 12)
- SLC2A6 (solute carrier family 2 member 6)
- SLC2A9 (solute carrier family 2 member 9)
- SLC33A1 (solute carrier family 33 member 1)
- SLC5A2 (solute carrier family 5 member 2)
- SOD1 (superoxide dismutase 1)
- SOSTDC1 (sclerostin domain containing 1)
- STX2 (syntaxin 2)
- TGFB1 (transforming growth factor beta 1)
- TOR2A (torsin family 2 member A)

Link: https://www.disgenet.org/browser/0/1/0/C3854173
